# TG(16:0/16:0/18:2(9Z,12Z))[iso3]

Organism: Homo sapiens
Source: Harmonizome dataset HMDB Metabolites of Enzymes
Set type: metabolite
Association: protein-metabolite associations by manual literature curation
Measurement: association by literature curation

Genes (30):
APOC2, CEL, CES1, CPT1A, CPT1B, CPT2, DGAT1, DGAT2, GPAT3, LIPA, LIPC, LIPE, LIPF, LIPG, LPL, MGLL, MOGAT1, MOGAT2, MOGAT3, MTTP, P4HB, PLB1, PLIN4, PNLIP, PNLIPRP1,
PNLIPRP2, PNLIPRP3, PNPLA2, PNPLA3, PNPLA4

Link: http://www.hmdb.ca/metabolites/HMDB05362
